# peptidoglycan glycosyltransferase activity

Organism: Gallus gallus
Source: Gene Ontology annotations
Aspect: molecular function
Evidence codes: IEA electronic annotation

Catalysis of the reaction: [GlcNAc-(1->4)-Mur2Ac(oyl-L-Ala-gamma-D-Glu-L-Lys-D-Ala-D-Ala)](n)-di-trans,octa-cis-undecaprenyl diphosphate + beta-D-GlcNAc-(1->4)-Mur2Ac(oyl-L-Ala-gamma-D-Glu-L-Lys-D-Ala-D-Ala)-di-trans,octa-cis-undecaprenyl diphosphate = [GlcNAc-(1->4)-Mur2Ac(oyl-L-Ala-gamma-D-Glu-L-Lys-D-Ala-D-Ala)](n+1)-di-trans-octa-cis-undecaprenyl diphosphate + di-trans,octa-cis-undecaprenyl diphosphate + H+.

Genes annotated directly (1):
- CSGALNACT1 (chondroitin sulfate N-acetylgalactosaminyltransferase 1): enables, IEA

Identifier: GO:0008955
Parent terms: is a hexosyltransferase activity
